# stomach fundus mucosa

Organism: Mus musculus
Source: Alliance of Genome Resources curated wild-type expression
Aspect: anatomical structure

Genes expressed here (1):
- Stx19 (syntaxin 19): (TS27, RNA in situ) PMID:16420529

Further genes annotated to more specific terms (12):
- Arf4 (ARF GTPase 4)
- Axin2 (axin 2)
- Cd34 (CD34 antigen)
- Cym (chymosin)
- Gas6 (growth arrest specific 6)
- Gpx7 (glutathione peroxidase 7)
- Lgr5 (leucine rich repeat containing G protein coupled receptor 5)
- Pdgfa (platelet derived growth factor, alpha)
- Slc1a4 (solute carrier family 1 (glutamate/neutral amino acid transporter), member 4)
- Syt1 (synaptotagmin I)
- Wnt5b (WNT family member 5B)
- Zgpat (zinc finger, CCCH-type with G patch domain)

Identifier: EMAPA:27151
Parent terms: is a stomach mucosa; part of stomach fundus
Child terms with annotated genes: stomach fundus epithelium (10); stomach fundus gastric gland (2)
